Organism: Mus musculus
Source: miEAA, miRWalk GO mature

microRNAs (1):
mmu-miR-127-3p

microRNA set: GO0042590 antigen processing and presentation of exogenous peptide antigen via mhc class i
